Organism: Homo sapiens
Source: Harmonizome dataset GeneRIF Biological Term Annotations
Set type: biological term
Association: gene-biological term associations from literature-supported statements describing functions of genes
Measurement: association by literature curation

Genes (8):
- CSF2 (colony stimulating factor 2)
- ADAM17 (ADAM metallopeptidase domain 17)
- KMT2A (lysine methyltransferase 2A)
- TIMP3 (TIMP metallopeptidase inhibitor 3)
- VIM (vimentin)
- RACK1 (receptor for activated C kinase 1)
- PTK2 (protein tyrosine kinase 2)
- SERPINE1 (serpin family E member 1)

Gene set: sprout
A young shoot (as from a seed or root). (BRENDA Tissue and Enzyme Source Ontology, BTO_0001296)
